Organism: Mus musculus
Source: RegNetwork

Targets (180):
Abcf3, AF529169, Aff1, Agtr2, Aknad1, Ap1s2, Apbb2, Apbb3, Arap3, Arf6, Arhgap33, Arnt, Arpp21, Atp6ap2, Atxn7l3b, BC002059, BC003331, Bckdk, Borcs6, Bpifb4, Brd2, Camta2, Cars1, Castor1, Cbx3,
Ccdc22, Ccdc93, Ccl4, Ccni, Cgn, Chmp2b, Ciart, Col16a1, Cpne6, Cpxcr1, Cryaa, Ct55, Ctxn2, Cul5, Cwf19l1, Cycs, Cyp2j11, Defb42, Dmwd, Dnaaf6, Dnmt3a, Dtwd1, Dyrk2, Ednra, Egr3,
Eif4a1, Elovl7, Erp29, Fate1, Fry, Galnt16, Gm10790, Gm5627, Gnl1, Got1, Gpr137, Gsk3a, H2-Aa, Hook2, Hspa2, Htra2, Id3, Il15ra, Itgb1, Ivl, Kazn, Kcnh2, Kcnip1, Kif2b, Klhl20,
Klra14-ps, Kng1, Krt5, Krtap13-1, Lbp, Lcn4, Ldah, Ldlr, Lim2, Lmtk3, Lonrf1, Lrrc28, Lrrc41, Lrrc52, Lrrc57, Lsmem1, Ltbp3, Ly86, Maml2, Mdh2, Mef2d, Mgst3, Mllt10, Morf4l1, Morf4l2,
Mpc2, Myf6, Myo6, Myog, Naga, Nags, Nfib, Npm3, Npy1r, Nr0b2, Nrbp1, P4htm, Pah, Papss1, Paqr9, Parp6, Patz1, Pcdh19, Pcnx3, Pcsk7, Pfdn2, Pgs1, Phlda1, Pip5kl1, Plch2,
Pmch, Polr2g, Popdc1, Prep, Prkcb, Prkg2, Prph, Ptpn1, Ptprd, Ptprg, Pvt1, Rbm15, Rhoj, Rims2, Rnf145, Rnf180, Rora, Rubcn, Ryr2, Sars2, Scaper, Scmh1, Scn11a, Sec11a, Serpina3b,
Simc1, Slc32a1, Slc7a10, Smim26, Snx17, Sstr1, Stac2, Stk38, Stx5a, Supt6, Svep1, Syt5, Tat, Tecrl, Tm2d3, Tmem176a, Tmem198b, Tmem35a, Tmprss12, Tnks2, Trappc8, Trim41, Tspan18, Ttc28, Vamp4,
Wfdc3, Yif1a, Zbtb8a, Zfc3h1, Zfx

Regulator: mmu-miR-465a-3p
